# DAG1 core M3 glycosylations

Organism: Rattus norvegicus
Source: Reactome, Enrichment Map gene sets
Note: members projected from human orthologs

Genes (6):
- B3galnt2 (beta-1,3-N-acetylgalactosaminyltransferase 2)
- Dag1 (dystroglycan 1)
- Pomgnt2 (protein O-linked mannose N-acetylglucosaminyltransferase 2 (beta 1,4-))
- Pomk (protein-O-mannose kinase)
- Pomt1 (protein-O-mannosyltransferase 1)
- Pomt2 (protein-O-mannosyltransferase 2)

Identifier: 10186435
